GO term: nucleoside triphosphate diphosphatase activity
Species: Candida parapsilosis CDC317
Database: Gene Ontology annotations
Description: Catalysis of the reaction: a nucleoside triphosphate + H2O = a nucleotide + H+ + diphosphate.
Identifier: GO:0047429
Synonyms: nucleoside-triphosphate diphosphatase activity; nucleoside-triphosphate diphosphohydrolase activity; nucleoside-triphosphate pyrophosphatase activity
Parent terms: is a pyrophosphatase activity
Aspect: molecular function
Evidence codes: IEA electronic annotation

Genes annotated directly (2):
- CPAR2_703280 (nucleotide diphosphatase): enables, IEA
- HAM1 (nucleoside triphosphate pyrophosphohydrolase): enables, IEA
